Organism: Danio rerio
Source: Alliance of Genome Resources disease annotations
Evidence codes: IEA electronic annotation

Associated genes (1):
- tbc1d24 (TBC1 domain family, member 24): implicated via orthology, IEA based on TBC1D24 (Hsa), sky (Dme)

Disease: Rolandic epilepsy-paroxysmal exercise-induced dystonia-writer's cramp syndrome
An infancy electroclinical syndrome characterized by onset of focal seizures in infancy and exercise-induced dystonia in childhood that has material basis in homozygous or compound heterozygous mutation in the TBC1D24 gene on chromosome 16p13.3.
Identifier: DOID:0111645
Synonyms: EPRPDC; RE-PED-WC; Rolandic epilepsy, with paroxysmal exercise-induced dystonia and writer's cramp; Rolandic-type focal motor epilepsy and exercise-induced dystonia
Parent terms: is a infancy electroclinical syndrome; is a autosomal recessive disease; is a benign epilepsy with centrotemporal spikes; is a dystonia
